Organism: Xenopus laevis
Source: Gene Ontology annotations
Aspect: cellular component
Evidence codes: IEA electronic annotation

Genes annotated directly: located in, IEA (5):
flrt3.L, flrt3.S, gap43.L, gap43.S, lamp5.S

GO term: growth cone membrane
The portion of the plasma membrane surrounding a growth cone.
Identifier: GO:0032584
Parent terms: is a cellular anatomical structure; part of plasma membrane; part of growth cone
